# Elevated expression in thalamic excitatory (brain cell type)

Organism: Homo sapiens
Source: Human Protein Atlas

Genes (124):
- ABCC3 (ATP binding cassette subfamily C member 3): (group enriched, 16.8 nCPM)
- ABHD12B (abhydrolase domain containing 12B): (cell type enhanced, 39.1 nCPM)
- ADCYAP1 (adenylate cyclase activating polypeptide 1): (cell type enhanced, 71.2 nCPM)
- ADRA1D (adrenoceptor alpha 1D): (group enriched, 10.6 nCPM)
- AGXT2 (alanine--glyoxylate aminotransferase 2): (cell type enhanced, 1.5 nCPM)
- ANKRD34C (ankyrin repeat domain 34C): (cell type enhanced, 7.6 nCPM)
- ANKRD62 (ankyrin repeat domain 62): (cell type enhanced, 22.7 nCPM)
- ARTN (artemin): (group enriched, 5.8 nCPM)
- C22orf42 (chromosome 22 open reading frame 42): (cell type enhanced, 3.0 nCPM)
- CACNA1G (calcium voltage-gated channel subunit alpha1 G): (cell type enhanced, 98.5 nCPM)
- CACNG5 (calcium voltage-gated channel auxiliary subunit gamma 5): (cell type enhanced, 32.0 nCPM)
- CALB1 (calbindin 1): (group enriched, 58.7 nCPM)
- CALB2 (calbindin 2): (cell type enhanced, 240.7 nCPM)
- CALCA (calcitonin related polypeptide alpha): (cell type enriched, 5.3 nCPM)
- CALCB (calcitonin related polypeptide beta): (cell type enhanced, 31.5 nCPM)
- CARTPT (CART prepropeptide): (group enriched, 361.5 nCPM)
- CASQ2 (calsequestrin 2): (group enriched, 59.6 nCPM)
- CCDC188 (coiled-coil domain containing 188): (cell type enhanced, 3.3 nCPM)
- CHRNA2 (cholinergic receptor nicotinic alpha 2 subunit): (cell type enhanced, 26.3 nCPM)
- CHRNA4 (cholinergic receptor nicotinic alpha 4 subunit): (cell type enhanced, 33.8 nCPM)
- CIT (citron rho-interacting serine/threonine kinase): (cell type enhanced, 651.0 nCPM)
- CLEC3A (C-type lectin domain family 3 member A): (cell type enhanced, 3.2 nCPM)
- CLEC4M (C-type lectin domain family 4 member M): (cell type enhanced, 2.0 nCPM)
- CLRN1 (clarin 1): (cell type enhanced, 1.4 nCPM)
- CLRN3 (clarin 3): (cell type enhanced, 1.2 nCPM)
- COL6A5 (collagen type VI alpha 5 chain): (cell type enriched, 27.9 nCPM)
- CPNE9 (copine family member 9): (group enriched, 107.7 nCPM)
- CRH (corticotropin releasing hormone): (group enriched, 81.9 nCPM)
- CTXN3 (cortexin 3): (group enriched, 19.2 nCPM)
- CYP19A1 (cytochrome P450 family 19 subfamily A member 1): (cell type enhanced, 10.8 nCPM)
- CYP27C1 (cytochrome P450 family 27 subfamily C member 1): (cell type enriched, 43.1 nCPM)
- DAZL (deleted in azoospermia like): (cell type enhanced, 1.2 nCPM)
- DBNDD1 (dysbindin domain containing 1): (cell type enhanced, 26.6 nCPM)
- DCSTAMP (dendrocyte expressed seven transmembrane protein): (group enriched, 5.2 nCPM)
- DEFB1 (defensin beta 1): (group enriched, 5.9 nCPM)
- DPYS (dihydropyrimidinase): (cell type enhanced, 106.6 nCPM)
- EPN3 (epsin 3): (cell type enhanced, 5.2 nCPM)
- ESRP1 (epithelial splicing regulatory protein 1): (cell type enhanced, 3.6 nCPM)
- EXOC1L (exocyst complex component 1 like): (cell type enhanced, 3.7 nCPM)
- FAM20A (FAM20A golgi associated secretory pathway pseudokinase): (group enriched, 67.9 nCPM)
- FAM9B (family with sequence similarity 9 member B): (cell type enhanced, 31.4 nCPM)
- FAP (fibroblast activation protein alpha): (cell type enhanced, 35.2 nCPM)
- FSHR (follicle stimulating hormone receptor): (group enriched, 48.6 nCPM)
- FSTL4 (follistatin like 4): (cell type enhanced, 714.9 nCPM)
- GAL (galanin and GMAP prepropeptide): (cell type enhanced, 12.0 nCPM)
- GBX2 (gastrulation brain homeobox 2): (cell type enhanced, 13.9 nCPM)
- GDF6 (growth differentiation factor 6): (group enriched, 3.7 nCPM)
- GDF7 (growth differentiation factor 7): (cell type enhanced, 7.2 nCPM)
- GDNF (glial cell derived neurotrophic factor): (cell type enhanced, 7.3 nCPM)
- GNG13 (G protein subunit gamma 13): (cell type enhanced, 4.1 nCPM)
- GPR101 (G protein-coupled receptor 101): (group enriched, 5.7 nCPM)
- GRID2IP (Grid2 interacting protein): (cell type enriched, 60.1 nCPM)
- HHLA1 (HHLA1 neighbor of OC90): (cell type enhanced, 7.3 nCPM)
- IYD (iodotyrosine deiodinase): (group enriched, 1.7 nCPM)
- KCNH5 (potassium voltage-gated channel subfamily H member 5): (cell type enhanced, 525.1 nCPM)
- KRT31 (keratin 31): (group enriched, 7.3 nCPM)
- KRTAP5-8 (keratin associated protein 5-8): (cell type enhanced, 1.2 nCPM)
- LBHD2 (LBH domain containing 2): (group enriched, 2.4 nCPM)
- LEMD1 (LEM domain containing 1): (cell type enhanced, 20.1 nCPM)
- LHX2 (LIM homeobox 2): (group enriched, 21.3 nCPM)
- LHX9 (LIM homeobox 9): (cell type enhanced, 42.4 nCPM)
- MATN3 (matrilin 3): (group enriched, 23.8 nCPM)
- MCF2 (MCF.2 cell line derived transforming sequence): (cell type enhanced, 131.9 nCPM)
- MUC7 (mucin 7, secreted): (cell type enriched, 2.7 nCPM)
- MYO18B (myosin XVIIIB): (cell type enhanced, 15.2 nCPM)
- NEFL (neurofilament light chain): (cell type enhanced, 281.4 nCPM)
- NEFM (neurofilament medium chain): (cell type enhanced, 202.2 nCPM)
- NGB (neuroglobin): (cell type enhanced, 21.0 nCPM)
- NHLH2 (nescient helix-loop-helix 2): (cell type enhanced, 27.7 nCPM)
- NMU (neuromedin U): (group enriched, 30.1 nCPM)
- NPBWR1 (neuropeptides B and W receptor 1): (cell type enhanced, 6.8 nCPM)
- NPTXR (neuronal pentraxin receptor): (cell type enhanced, 307.4 nCPM)
- NRAP (nebulin related anchoring protein): (cell type enhanced, 1.2 nCPM)
- NTNG1 (netrin G1): (cell type enhanced, 2777.8 nCPM)
- NTS (neurotensin): (group enriched, 80.1 nCPM)
- OC90 (otoconin 90): (cell type enhanced, 2.7 nCPM)
- OR51M1 (olfactory receptor family 51 subfamily M member 1): (group enriched, 3.3 nCPM)
- OR8A1 (olfactory receptor family 8 subfamily A member 1): (cell type enhanced, 2.7 nCPM)
- OTOS (otospiralin): (cell type enhanced, 2.5 nCPM)
- PADI1 (peptidyl arginine deiminase 1): (cell type enhanced, 3.1 nCPM)
- PANX3 (pannexin 3): (cell type enhanced, 1.1 nCPM)
- PCP4 (Purkinje cell protein 4): (cell type enhanced, 606.9 nCPM)
- PDCL2 (phosducin like 2): (cell type enhanced, 5.4 nCPM)
- PKHD1 (PKHD1 ciliary IPT domain containing fibrocystin/polyductin): (cell type enhanced, 8.7 nCPM)
- PPP1R17 (protein phosphatase 1 regulatory subunit 17): (group enriched, 26.1 nCPM)
- PRR27 (proline rich 27): (cell type enhanced, 1.3 nCPM)
- PTH2 (parathyroid hormone 2): (cell type enriched, 13.5 nCPM)
- PTPN3 (protein tyrosine phosphatase non-receptor type 3): (cell type enhanced, 239.2 nCPM)
- PVALB (parvalbumin): (group enriched, 121.6 nCPM)
- RASSF3 (Ras association domain family member 3): (group enriched, 87.3 nCPM)
- RDH12 (retinol dehydrogenase 12): (cell type enhanced, 8.3 nCPM)
- RGS16 (regulator of G protein signaling 16): (cell type enriched, 165.1 nCPM)
- RGS8 (regulator of G protein signaling 8): (cell type enhanced, 67.2 nCPM)
- RORB (RAR related orphan receptor B): (group enriched, 191.1 nCPM)
- RTP5 (receptor transporter protein 5 (putative)): (cell type enhanced, 26.0 nCPM)
- SACK1B (scaffolding CK1 anchoring protein B): (group enriched, 1.5 nCPM)
- SCN7A (sodium voltage-gated channel alpha subunit 7): (cell type enhanced, 115.5 nCPM)
- SDC1 (syndecan 1): (cell type enhanced, 2.1 nCPM)
- SEC14L4 (SEC14 like lipid binding 4): (cell type enhanced, 2.3 nCPM)
- SHISAL1 (shisa like 1): (cell type enhanced, 60.0 nCPM)
- SHOX2 (SHOX homeobox 2): (cell type enriched, 59.3 nCPM)
- SLC15A1 (solute carrier family 15 member 1): (group enriched, 11.1 nCPM)
- SLC17A6 (solute carrier family 17 member 6): (group enriched, 260.8 nCPM)
- SLC35D3 (solute carrier family 35 member D3): (group enriched, 4.2 nCPM)
- SLITRK6 (SLIT and NTRK like family member 6): (cell type enhanced, 34.0 nCPM)
- SMCO2 (single-pass membrane protein with coiled-coil domains 2): (cell type enhanced, 27.8 nCPM)
- SMPX (small muscle protein X-linked): (group enriched, 8.0 nCPM)
- SMR3B (submaxillary gland androgen regulated protein 3B): (cell type enriched, 1.0 nCPM)
- SSTR3 (somatostatin receptor 3): (cell type enhanced, 9.3 nCPM)
- STC1 (stanniocalcin 1): (group enriched, 9.1 nCPM)
- STRIT1 (small transmembrane regulator of ion transport 1): (group enriched, 2.6 nCPM)
- SYCP1 (synaptonemal complex protein 1): (cell type enriched, 4.6 nCPM)
- SYNE4 (spectrin repeat containing nuclear envelope family member 4): (group enriched, 7.5 nCPM)
- TAFA4 (TAFA chemokine like family member 4): (cell type enhanced, 159.9 nCPM)
- TBX22 (T-box transcription factor 22): (cell type enhanced, 2.0 nCPM)
- TCF7L2 (transcription factor 7 like 2): (cell type enhanced, 827.1 nCPM)
- TDO2 (tryptophan 2,3-dioxygenase): (cell type enhanced, 63.7 nCPM)
- TMEM26 (transmembrane protein 26): (cell type enhanced, 38.1 nCPM)
- TMPRSS15 (transmembrane serine protease 15): (cell type enhanced, 2.8 nCPM)
- TTC39A (tetratricopeptide repeat domain 39A): (cell type enhanced, 35.5 nCPM)
- UGT3A2 (UDP glycosyltransferase family 3 member A2): (cell type enhanced, 2.2 nCPM)
- VANGL1 (VANGL planar cell polarity protein 1): (cell type enhanced, 32.1 nCPM)
- WNT2 (Wnt family member 2): (group enriched, 13.4 nCPM)
- WNT3 (Wnt family member 3): (cell type enhanced, 44.7 nCPM)
